Organism: Danio rerio
Source: Alliance of Genome Resources disease annotations
Evidence codes: IEA electronic annotation

Associated genes (1):
- atxn2l (ataxin 2 like): implicated via orthology, IEA based on PBP1 (Sce)

Disease: amyotrophic lateral sclerosis type 13
An amyotrophic lateral sclerosis where a mutation that has material basis in the ATXN2 gene on chromosome 12 contributes to suscepitbility.
Identifier: DOID:0060204
Synonyms: ALS13; amyotrophic lateral sclerosis 13
Parent terms: is a amyotrophic lateral sclerosis
